Organism: Homo sapiens
Source: TISSUES (Jensen lab), knowledge channel; confidence from 1 to 5
Aspect: BrendaTissueOBO

Genes annotated directly: confidence 4, UniProtKB-RC (136):
- ATIC (5-aminoimidazole-4-carboxamide ribonucleotide formyltransferase/IMP cyclohydrolase)
- IL36G (interleukin 36 gamma)
- PI3 (peptidase inhibitor 3)
- APOBEC3A (apolipoprotein B mRNA editing enzyme catalytic subunit 3A)
- UBAP2L (ubiquitin associated protein 2 like)
- S100A9 (S100 calcium binding protein A9)
- LTAP1 (lipid transport auxiliary protein 1)
- TFDP2 (transcription factor Dp-2)
- PNN (pinin, desmosome associated protein)
- PSMA5 (proteasome 20S subunit alpha 5)
- S100A16 (S100 calcium binding protein A16)
- YWHAH (tyrosine 3-monooxygenase/tryptophan 5-monooxygenase activation protein eta)
- NBL1 (NBL1, DAN family BMP antagonist)
- RAB11FIP5 (RAB11 family interacting protein 5)
- GADD45GIP1 (GADD45G interacting protein 1)
- YWHAB (tyrosine 3-monooxygenase/tryptophan 5-monooxygenase activation protein beta)
- ATP2C1 (ATPase secretory pathway Ca2+ transporting 1)
- CXCL11 (C-X-C motif chemokine ligand 11)
- EVPL (envoplakin)
- DSC2 (desmocollin 2)
- APOBEC3B (apolipoprotein B mRNA editing enzyme catalytic subunit 3B)
- TUBA1C (tubulin alpha 1c)
- UBE2Q1 (ubiquitin conjugating enzyme E2 Q1)
- PSMB3 (proteasome 20S subunit beta 3)
- SPRR1B (small proline rich protein 1B)
- CALU (calumenin)
- DST (dystonin)
- RBBP4 (RB binding protein 4, chromatin remodeling factor)
- ITGA6 (integrin subunit alpha 6)
- KLK7 (kallikrein related peptidase 7)
- SERPINB1 (serpin family B member 1)
- SPRR1A (small proline rich protein 1A)
- VAV3 (vav guanine nucleotide exchange factor 3)
- EEF1B2 (eukaryotic translation elongation factor 1 beta 2)
- CSTA (cystatin A)
- CHRM5 (cholinergic receptor muscarinic 5)
- WARS1 (tryptophanyl-tRNA synthetase 1)
- AMPD3 (adenosine monophosphate deaminase 3)
- KRT19 (keratin 19)
- FZD3 (frizzled class receptor 3)
- RNASE7 (ribonuclease A family member 7)
- SRI (sorcin)
- DEFB103A (defensin beta 103A)
- PDIA3 (protein disulfide isomerase family A member 3)
- PERP (p53 apoptosis effector related to PMP22)
- TPM3 (tropomyosin 3)
- ENTPD6 (ectonucleoside triphosphate diphosphohydrolase 6)
- CXCL9 (C-X-C motif chemokine ligand 9)
- LAMC2 (laminin subunit gamma 2)
- KRTCAP3 (keratinocyte associated protein 3)
- FGFR3 (fibroblast growth factor receptor 3)
- MELK (maternal embryonic leucine zipper kinase)
- ITGB6 (integrin subunit beta 6)
- FLNB (filamin B)
- ISL1 (ISL LIM homeobox 1)
- S100A2 (S100 calcium binding protein A2)
- RHEB (Ras homolog, mTORC1 binding)
- PTBP1 (polypyrimidine tract binding protein 1)
- LAMA3 (laminin subunit alpha 3)
- ZNF622 (zinc finger protein 622)
- VPS4A (vacuolar protein sorting 4 homolog A)
- FOXE1 (forkhead box E1)
- KRT7 (keratin 7)
- TWF2 (twinfilin actin binding protein 2)
- MST1R (macrophage stimulating 1 receptor)
- DEFB103B (defensin beta 103B)
- PRDX2 (peroxiredoxin 2)
- HNRNPL (heterogeneous nuclear ribonucleoprotein L)
- ENTPD2 (ectonucleoside triphosphate diphosphohydrolase 2)
- GDI1 (GDP dissociation inhibitor 1)
- PPL (periplakin)
- CHRNA7 (cholinergic receptor nicotinic alpha 7 subunit)
- DSC3 (desmocollin 3)
- S100A11 (S100 calcium binding protein A11)
- HNRNPH3 (heterogeneous nuclear ribonucleoprotein H3)
- CORO1A (coronin 1A)
- FLOT2 (flotillin 2)
- LIPM (lipase family member M)
- CALR (calreticulin)
- CELA1 (chymotrypsin like elastase 1)
- RDH16 (retinol dehydrogenase 16)
- PSME1 (proteasome activator subunit 1)
- S100A8 (S100 calcium binding protein A8)
- PLAAT4 (phospholipase A and acyltransferase 4)
- PADI3 (peptidyl arginine deiminase 3)
- BNC1 (basonuclin zinc finger protein 1)
- DDX56 (DEAD-box helicase 56)
- KRTCAP2 (keratinocyte associated protein 2)
- CCNE2 (cyclin E2)
- CNFN (cornifelin)
- HNRNPH1 (heterogeneous nuclear ribonucleoprotein H1)
- SPRR2D (small proline rich protein 2D)
- SFN (stratifin)
- NACC1 (nucleus accumbens associated 1)
- KRT10 (keratin 10)
- TP63 (tumor protein p63)
- TUBA1B (tubulin alpha 1b)
- PSMB4 (proteasome 20S subunit beta 4)
- FABP5 (fatty acid binding protein 5)
- DDX11 (DEAD/H-box helicase 11)
- CXCL10 (C-X-C motif chemokine ligand 10)
- DSG1 (desmoglein 1)
- CARMIL2 (capping protein regulator and myosin 1 linker 2)
- SYPL1 (synaptophysin like 1)
- SPRR2E (small proline rich protein 2E)
- SPINK5 (serine peptidase inhibitor Kazal type 5)
- CANX (calnexin)
- FLG2 (filaggrin 2)
- S100A7 (S100 calcium binding protein A7)
- LIPK (lipase family member K)
- TGM1 (transglutaminase 1)
- CHRNA3 (cholinergic receptor nicotinic alpha 3 subunit)
- SPRR3 (small proline rich protein 3)
- KRT6B (keratin 6B)
- YWHAQ (tyrosine 3-monooxygenase/tryptophan 5-monooxygenase activation protein theta)
- RO60 (Ro60, Y RNA binding protein)
- PPHLN1 (periphilin 1)
- S100A10 (S100 calcium binding protein A10)
- TPT1 (tumor protein, translationally-controlled 1)
- CASP14 (caspase 14)
- UBE3A (ubiquitin protein ligase E3A)
- KRT16 (keratin 16)
- IVL (involucrin)
- ENTPD3 (ectonucleoside triphosphate diphosphohydrolase 3)
- EPN3 (epsin 3)
- PSMB2 (proteasome 20S subunit beta 2)
- STIP1 (stress induced phosphoprotein 1)
- NRBF2 (nuclear receptor binding factor 2)
- SDR16C5 (short chain dehydrogenase/reductase family 16C member 5)
- DHRS9 (dehydrogenase/reductase 9)
- TPM4 (tropomyosin 4)
- ITGB3 (integrin subunit beta 3)
- CD44 (CD44 molecule (IN blood group))
- EIF3A (eukaryotic translation initiation factor 3 subunit A)
- LIPN (lipase family member N)
- COL7A1 (collagen type VII alpha 1 chain)

Term: stratum spinosum
The layers of prickle cells over the layer of the stratum germinativum capable of undergoing mitosis.
Identifier: BTO:0000435
Parent terms: part of epidermis
Child terms with annotated genes: keratinocyte (136)
